# TARP syndrome

Organism: Mus musculus
Source: Alliance of Genome Resources disease annotations
Evidence codes: IEA electronic annotation

A syndrome characterized by talipes equinovarus, atrial septal defect, Robin sequence (micrognathia, cleft palate, and glossoptosis), and persistent left superior vena cava typically resulting in late prenatal or early postnatal mortality that has material basis in hemizygous mutation in the RBM10 gene on chromosome Xp11.3.

Associated genes (1):
- Rbm10 (RNA binding motif protein 10): implicated via orthology, IEA based on RBM10 (Hsa)

Identifier: DOID:0111780
Synonyms: Pierre Robin sequence-congenital heart defect-talipes syndrome; Pierre Robin syndrome-congenital heart defect-talipes syndrome; Pierre Robin syndrome with congenital heart malformation and clubfoot; RBM10-RELATED CONDITION; talipes equinovarus, atrial septal defect, Robin sequence, and persistence of left superior vena cava; talipes equinovarus-atrial septal defect-Robin sequence-persistence of the left superior vena cava syndrome
Parent terms: is a X-linked monogenic disease; is a clubfoot; is a congenital heart disease; is a Weissenbacher-Zweymuller syndrome
